Organism: Saccharomyces cerevisiae S288C
Source: Gene Ontology annotations
Aspect: molecular function
Evidence codes: IBA biological aspect of ancestor; IDA direct assay; IEA electronic annotation; IPI physical interaction; NAS non-traceable author statement

Genes annotated directly (16):
- IMP4 (snoRNA-binding rRNA-processing protein IMP4): enables, IDA PMID:11864606; IEA; IBA
- SDO1 (guanine nucleotide exchange factor SDO1): enables, IDA PMID:19350533
- MRD1 (RNA-binding ribosome biosynthesis protein MRD1): enables, IDA PMID:23193268
- RRP5 (Rrp5p): enables, IDA PMID:24239293
- POL5 (DNA-directed DNA polymerase): enables, IDA PMID:31413149; IDA PMID:31745560
- BRX1 (ribosome biogenesis protein BRX1): enables, IDA PMID:11864606
- PNO1 (Pno1p): enables, IDA (part of ribosome assembly) PMID:18755838
- RLP7 (Rlp7p): enables, IDA PMID:24129494
- SNR4 (ncRNA): enables, IPI with RDN37-1 (has input RDN37-1) PMID:3327689; IPI with RDN37-2 (has input RDN37-2) PMID:3327689
- RRP6 (exosome nuclease subunit RRP6): enables, IDA PMID:31662437
- SNM1 (Snm1p): enables, IDA PMID:17881380
- POP6 (ribonuclease P/MRP protein subunit POP6): enables, IDA PMID:17881380
- RMP1 (Rmp1p): enables, IDA PMID:17881380; IEA; IBA
- RPF1 (rRNA-binding ribosome biosynthesis protein RPF1): enables, IDA PMID:11864606; IEA; IBA
- SNR30 (ncRNA): enables, IDA PMID:8455623
- POP4 (RNase P/RNase MRP complex subunit): enables, IDA PMID:17881380

Complexes and other annotated entities (3):
- MPP10 complex: enables, NAS PMID:27354316
- UTP-A complex: enables, IPI PMID:27354316
- UTP-B complex: enables, IPI PMID:27354316

GO term: rRNA primary transcript binding
Binding to an unprocessed ribosomal RNA transcript.
Identifier: GO:0042134
Synonyms: pre-rRNA binding
Parent terms: is a rRNA binding
